Organism: Danio rerio
Source: FishEnrichr library Phenotype GeneRIF Predicted zscore
Set type: genes predicted for the term from their co-expression with genes already linked to it

Genes (89):
ajuba, apela, arxa, asb11, ascl1a, ascl1b, atoh1a, bhlhe22, bms1, boc, ccnd1, cdkn1ca, cxcr4a, dbx1b, ddx39ab, dkc1, dla, dld, dvl2, elavl1a, elovl4b, etv4, etv5b, ewsr1a, fabp7a,
fbl, fezf2, fgfr2, fzd7a, fzd7b, gatd3l, gbx2, gpc4, guca1ab.1, hdac1, her8a, hes1, hey1, hs3st3l, id1, igf2bp1, itga8, leo1, lfng, mdka, ndrg1b, nipblb, nme2a, notch3, nr2e1,
nr2f1a, nrarpa, nrl, ntn1b, opn1lw1, opn1sw2, pax6b, pbx4, pcdh18b, pou3f2b, pou5f3, prdm12b, rac1a, rax, rbmx, rho, s1pr1, sae1, selenoh, sfrp1a, six3b, six6b, slc1a2b, slc43a1a, smarca4a,
smo, snu13b, sox11a, sox2, sox5, stm, tcf7l1a, tfap2a, tfap2c, tox, vox, vsx1, vsx2, ybx1

Gene set: inner ear auditory receptor cell differentiation
